Kinase: STK38L (serine/threonine kinase 38 like)
Species: Homo sapiens
Database: KEA3, STRING library
Content: functional partners from STRING

Associated proteins (1747):
A1BG-AS1, AAK1, ABL2, ACTA1, ACTA2, ACTB, ACTC1, ACTG1, ACTG2, ACVR1, ACVR2B, ADCY1, ADCY10, ADCY2, ADCY3, ADCY4, ADCY5, ADCY6, ADCY7, ADCY8, ADCY9, ADGRA1, ADGRA2, ADGRA3, AEBP2,
AGL, AHNAK, AIP, AKT1, AKT2, AKT3, ALDH18A1, AMOT, AMOTL2, ANGEL1, ANGEL2, ANKEF1, APBA2, APPBP2, ARAP3, ARF1, ARF3, ARF4, ARF5, ARF6, ARHGAP10, ARHGAP26, ARHGAP42, ARHGEF37, ARHGEF38,
ARHGEF4, ARHGEF9, ARL1, ARL10, ARL11, ARL13B, ARL14, ARL15, ARL16, ARL17A, ARL17B, ARL3, ARL4A, ARL4C, ARL4D, ARL5A, ARL5B, ARL5C, ARL6, ARL8A, ARL8B, ARL9, ARPP19, ARR3, ASAP1,
ASPM, ASPN, ATMIN, ATP5F1C, ATR, AURKA, AURKB, BCKDK, BCL11A, BCL11B, BCL6, BCL6B, BEST1, BEST2, BGN, BHLHE41, BLK, BMAL2, BOLA2, BOLA2B, BRWD1, BRWD3, BTRC, BUB1B-PAK6, BUB3,
C9orf72, CAB39, CAB39L, CALM1, CALM3, CAMK1, CAMK1G, CCDC181, CCDC66, CCDC91, CCDC92, CCNA1, CCNA2, CCNB1, CCNB2, CCNB3, CCND2, CCND3, CCNE1, CCNE2, CCNF, CCNG1, CCNG2, CCNI, CCNI2,
CCNJL, CCNO, CCNP, CCT7, CDC14A, CDC14B, CDC20, CDC20B, CDC37, CDC42, CDK1, CDK14, CDK15, CDK16, CDK17, CDK18, CDK2, CDK3, CDK4, CDK6, CDK7, CDK9, CDKN1A, CDKN3, CEP162,
CEP192, CEP97, CETN2, CFAP44, CHAD, CHADL, CHEK1, CHN1, CHN2, CIMAP3, CLK1, CLK2, CLK3, CLK4, CLU, CLUL1, CMPK1, CNBD2, CNGB1, CNGB3, CNOT2, CNOT3, CNOT6, CNOT6L, CNOT7,
CNOT8, CNOT9, CNPPD1, COL6A1, COP1, CPLANE2, CPN2, CRIP1, CSK, CTCF, CTCFL, CTNNA1, DCN, DDX51, DHX37, DIPK2A, DIRAS1, DIRAS2, DIRAS3, DIS3, DIS3L, DIS3L2, DMWD, DNAI4, DNAI7,
DNAJC27, DNAJC6, DNMBP, DOCK6, DOCK7, DOCK8, DRC5, DRC8, DRC9, DRD1, DUSP1, DUSP10, DUSP12, DUSP13B, DUSP14, DUSP15, DUSP16, DUSP18, DUSP19, DUSP2, DUSP21, DUSP22, DUSP23, DUSP26, DUSP28,
DUSP29, DUSP3, DUSP4, DUSP5, DUSP6, DUSP7, DUSP8, DUSP9, DYNC2I2, DYRK1A, DYRK1B, DYRK2, DYRK3, DYRK4, E4F1, ECM2, EDC3, EDNRB, EED, EGR1, EGR2, EGR3, EGR4, EIF2S1, EIF4A3,
EMC2, EML1, EML2, EML3, EML4, EML5, EML6, ENO1, ENO2, ENO3, ENSA, EPHB2, EPHB4, EPM2A, EPYC, ERAS, ERBIN, ERGIC2, ESPL1, EXOC6, FCHO1, FCHO2, FERMT2, FEZF1, FEZF2,
FGF8, FGFR1OP2, FIZ1, FKBP10, FKBP11, FKBP14, FKBP15, FKBP1A, FKBP1B, FKBP1C, FKBP2, FKBP3, FKBP4, FKBP5, FKBP6, FKBP7, FKBP8, FKBP9, FMN1, FMNL1, FMOD, FOXC1, FOXC2, FOXD1, FOXD2,
FOXD3, FOXD4, FOXD4L1, FOXD4L3, FOXD4L4, FOXD4L5, FOXD4L6, FOXE1, FOXE3, FOXF1, FOXF2, FOXG1, FOXH1, FOXI1, FOXI2, FOXI3, FOXJ1, FOXJ2, FOXJ3, FOXK1, FOXK2, FOXL1, FOXL2, FOXM1, FOXN1,
FOXN2, FOXN3, FOXN4, FOXO1, FOXO3, FOXO4, FOXO6, FOXP1, FOXP2, FOXP4, FOXQ1, FOXR1, FOXR2, FOXS1, FRK, FRY, FRYL, FYN, FZR1, GAK, GAS7, GDF2, GEM, GFI1, GFI1B,
GLI1, GLI2, GLI3, GLI4, GLIS1, GLIS2, GLIS3, GLUL, GNB1L, GOSR1, GP1BA, GP1BB, GP5, GP9, GPD1, GPD1L, GPN2, GPR12, GPR143, GPT, GPT2, GRTP1, GSK3A, GSK3B, GTF3A,
GTPBP10, GUCY1A1, GUCY1A2, GUCY1B1, GUCY2C, GUCY2D, GUCY2F, GZF1, H1-0, H1-1, H1-10, H1-2, H1-3, H1-4, H1-5, H1-6, H1-8, HACD1, HAO1, HAPLN3, HAS1, HAS2, HAS3, HCK, HELZ2,
HEMGN, HEY1, HIC1, HIC2, HIPK1, HIPK2, HIPK3, HIPK4, HIVEP1, HIVEP2, HIVEP3, HP1BP3, HRAS, HSD17B12, HSF1, HSF2, HSF4, HSFX1, HSFX2, HSP90AA1, HSP90AB1, HSP90B1, HSPD1, HUNK, HUWE1,
IFT122, IFT80, IGBP1, IGF1, IGFALS, IGSF10, IKZF1, IKZF2, IKZF3, IKZF4, IKZF5, INPP4B, INPP5B, INTS13, IP6K1, IP6K2, IP6K3, IPMK, IPO11, IQCB1, IQGAP1, IQGAP2, IQGAP3, IRAK4, ISLR,
ISLR2, ITCH, ITPR2, JARID2, KAT5, KDM4A, KDM4B, KDM4C, KDM4D, KDM4E, KERA, KIAA1586, KIF11, KLF1, KLF10, KLF11, KLF12, KLF13, KLF14, KLF15, KLF16, KLF17, KLF2, KLF3, KLF4,
KLF5, KLF6, KLF7, KLF8, KLF9, KLHL24, KLHL27, KLHL29, KLHL42, KRABD1, KRABD4, KRABD5, KRAS, KY, LATS1, LATS2, LCK, LGR4, LGR5, LGR6, LGSN, LIMK2, LINGO1, LINGO2, LINGO3,
LINGO4, LRCH1, LRCH4, LRFN1, LRFN2, LRFN3, LRFN4, LRFN5, LRG1, LRIG3, LRIT1, LRIT2, LRIT3, LRR1, LRRC1, LRRC10, LRRC10B, LRRC15, LRRC17, LRRC18, LRRC19, LRRC2, LRRC24, LRRC26, LRRC27,
LRRC28, LRRC30, LRRC32, LRRC37A, LRRC37A2, LRRC37A3, LRRC38, LRRC39, LRRC4, LRRC4B, LRRC4C, LRRC52, LRRC53, LRRC55, LRRC57, LRRC58, LRRC63, LRRC66, LRRC69, LRRC7, LRRC70, LRRC8A, LRRC8B, LRRC8C, LRRC8D,
LRRC8E, LRRD1, LRRIQ4, LRRK1, LRRK2, LRRN1, LRRN2, LRRN3, LRRN4, LRRTM1, LRRTM2, LRRTM3, LRRTM4, LRSAM1, LRTM1, LRTM2, LRWD1, LSM4, LUM, LYN, LZTS1, MAF1, MAGOH, MAP2K1, MAP2K2,
MAP2K3, MAP2K5, MAP2K6, MAP3K1, MAP3K14, MAP3K19, MAP3K2, MAP3K3, MAP3K8, MAP4K2, MAP4K3, MAP4K5, MAPK1, MAPK10, MAPK11, MAPK12, MAPK13, MAPK14, MAPK3, MAPK8, MAPK9, MAPKAP1, MAST4, MASTL, MAZ,
MECOM, MED21, MELK, MFHAS1, MICAL1, MOB1A, MOB1B, MOB2, MOB3A, MOB3B, MOB3C, MOB4, MOS, MRAS, MRPS18A, MRPS35, MTF1, MTF2, MTG2, MTOR, MXRA5, MYBBP1A, MYC, MYCBP, MYCN,
MYD88, MYH1, MYH10, MYH11, MYH13, MYH14, MYH15, MYH2, MYH3, MYH4, MYH6, MYH7, MYH7B, MYH8, MYH9, MYNN, MYO10, MYO15A, MYO16, MYO18A, MYO18B, MYO19, MYO1A, MYO1B, MYO1C,
MYO1D, MYO1E, MYO1F, MYO1G, MYO1H, MYO3A, MYO3B, MYO5A, MYO5B, MYO5C, MYO6, MYO7A, MYO7B, MYO9A, MYO9B, MZF1, NACC1, NACC2, NADK, NDRG1, NDRG2, NDRG3, NEDD9, NEK3, NEK6,
NEK9, NIM1K, NKRF, NOCT, NPHP4, NPR1, NPR2, NPR3, NR2E3, NRAS, NRG1, NRROS, NUAK1, NUP62, NUP62CL, NWD1, NWD2, OGN, OMD, OMG, OPHN1, OPN4, OPTC, OSR1, OSR2,
OXSR1, PAK1, PAK2, PAK3, PAK4, PAK5, PASK, PATZ1, PCARE, PDE12, PDE6A, PDE6B, PDE6H, PDHX, PDIK1L, PDLIM5, PEG3, PGAP1, PGBD1, PGBD2, PHF19, PHIP, PHLPP1, PHLPP2, PI4KA,
PI4KB, PIAS1, PIAS2, PIAS3, PIAS4, PIDD1, PIGK, PIK3C2A, PIK3C2B, PIK3C2G, PIK3C3, PIK3CA, PIK3CB, PIK3CD, PIK3CG, PIK3R4, PIM1, PIM2, PIM3, PINK1, PKHD1L1, PKN2, PKP4, PLAG1, PLAGL1,
PLAGL2, PLEKHH3, PLK1, PLK2, PLK3, PLK4, PLK5, PMEL, PNCK, PNPLA6, PNPLA7, PODN, PODNL1, POGZ, POLA1, POSTN, POTEE, POTEF, POTEI, POTEJ, PPAT, PPEF1, PPEF2, PPFIBP1, PPIB,
PPIP5K1, PPM1B, PPP1CA, PPP1CB, PPP1CC, PPP2CA, PPP2CB, PPP2R2A, PPP2R2B, PPP2R2C, PPP2R2D, PPP3CA, PPP3CB, PPP3CC, PPP4C, PPP5C, PPP5D1P, PPP6C, PRCD, PRDM10, PRDM13, PRDM14, PRDM15, PRDM16, PRDM4,
PRDM5, PRDM6, PRDM8, PRDM9, PRELP, PREX1, PREX2, PRKAA1, PRKAA2, PRKAB1, PRKAB2, PRKACA, PRKACB, PRKACG, PRKAG1, PRKAG2, PRKAG3, PRKAR1A, PRKAR1B, PRKAR2A, PRKAR2B, PRKCI, PRKDC, PRKG1, PRKG2,
PRKX, PRMT5, PRP4K, PRPH, PSKH1, PSTPIP1, PSTPIP2, PTEN, PTK7, PTPDC1, PUM1, PUM2, RAB11A, RAB11B, RAB12, RAB14, RAB25, RAB2A, RAB2B, RAB39A, RAB39B, RAB3GAP1, RAB3IP, RAB42, RAB4A,
RAB4B, RAB8A, RABGAP1L, RABL2A, RABL2B, RAC1, RAC2, RAC3, RAD50, RADIL, RALA, RALB, RALGPS1, RALGPS2, RAP1A, RAP1B, RAP1GDS1, RAP2A, RAP2B, RAP2C, RAPGEF1, RASD1, RASD2, RASGEF1B, RASGRF1,
RASGRF2, RASGRP1, RASGRP2, RASGRP3, RASGRP4, RASIP1, RASL10A, RASL10B, RASL11A, RASL11B, RASL12, RASSF5, RASSF6, RASSF8, RBAK, RBM24, RBM43, RBPMS, RBPMS2, RD3, RD3L, RECQL, REM1, REM2, REPIN1,
RERG, RERGL, REST, RET, RFT1, RHEB, RHEBL1, RHO, RHOA, RHOB, RHOBTB1, RHOBTB2, RHOBTB3, RHOC, RHOD, RHOF, RHOG, RHOH, RHOJ, RHOQ, RHOT1, RHOT2, RHOU, RHOV, RICTOR,
RIPK1, RIT1, RIT2, RLF, RNASEL, RND1, RND2, RND3, RNF20, RNF40, RNF8, ROBO1, RPE65, RPGR, RPL11, RPL15, RPS6KB1, RPS6KB2, RPTOR, RRAD, RRAS, RRAS2, RREB1, RSPH9, RSPO2,
RTN4R, RTN4RL1, RTN4RL2, RTRAF, RXFP1, RXFP2, S100A3, S100B, S100P, SAT1, SAT2, SATL1, SAV1, SBF1, SCAND1, SCAND3, SCGB2B2, SCRIB, SCYL1, SEC16A, SEMA5A, SEMA5B, SEMA6A, SEMA6C, SEMA6D,
SEPTIN1, SEPTIN10, SEPTIN11, SEPTIN12, SEPTIN14, SEPTIN2, SEPTIN3, SEPTIN4, SEPTIN5, SEPTIN6, SEPTIN7, SEPTIN8, SEPTIN9, SERP2, SF3A3, SGIP1, SGK1, SGK2, SGK3, SH3PXD2A, SH3PXD2B, SHOC2, SLC16A5, SLC25A25, SLC2A10,
SLC2A12, SLC2A13, SLC2A6, SLC2A8, SLC30A1, SLC30A10, SLK, SLMAP, SLX4IP, SMARCA2, SMARCA4, SMARCC1, SMARCC2, SMCO2, SMG1, SNAP23, SNTB2, SOD2, SOS1, SOS2, SOX10, SP1, SP2, SP3, SP4,
SP5, SP6, SP7, SP8, SP9, SPAG4, SPATA13, SRC, SRF, SRGAP1, SRGAP2, SRGAP2B, SRGAP2C, SRGAP3, SRSF3, SRSF7, SSH1, SSH2, SSH3, SSPN, STK11, STK17B, STK24, STK25, STK26,
STK3, STK32A, STK32B, STK32C, STK35, STK39, STK4, STK40, STKLD1, STRADA, STRADB, STX11, STX19, STX1A, STX1B, STX2, STX3, STX4, STYX, STYXL1, STYXL2, SUN5, SYBU, SYNRG, TAF5,
TAF5L, TAF7, TAF7L, TBC1D2, TBC1D2B, TBC1D30, TBC1D31, TBCK, TBL1X, TBL1XR1, TBL2, TEAD1, TEAD2, TEAD3, TEAD4, TEN1-CDK3, TEP1, TEX2, TGFBI, THAP1, TIAM1, TIAM2, TM7SF3, TMEM175, TMEM250,
TMSB15A, TNNI3K, TNPO1, TNPO2, TNS1, TNS2, TNS3, TNS4, TOR3A, TP53RK, TPBG, TPBGL, TPTE, TPTE2, TRAP1, TRIB1, TRIB2, TRIB3, TRIL, TRIM23, TRMT1, TRRAP, TSKU, TSSK1B, TSSK2,
TSSK3, TSSK4, TSSK6, TTBK1, TXN, TYR, TYRP1, UBN1, ULK3, UPK2, UTP25, VASN, VCX, VCX2, VCX3A, VCX3B, VEZF1, VGLL4, WDFY1, WDFY2, WDR17, WDR18, WDR20, WDR33, WDR37,
WDR38, WDR59, WDR77, WEE1, WEE2, WIZ, WT1, WWC1, WWTR1, XPO5, XRRA1, YAP1, YWHAB, YWHAH, YWHAZ, YY1, YY2, ZBTB1, ZBTB10, ZBTB11, ZBTB12, ZBTB14, ZBTB16, ZBTB17, ZBTB18,
ZBTB2, ZBTB20, ZBTB21, ZBTB22, ZBTB24, ZBTB25, ZBTB26, ZBTB3, ZBTB32, ZBTB33, ZBTB34, ZBTB35, ZBTB37, ZBTB38, ZBTB39, ZBTB4, ZBTB40, ZBTB41, ZBTB42, ZBTB43, ZBTB44, ZBTB45, ZBTB46, ZBTB47, ZBTB48,
ZBTB49, ZBTB5, ZBTB6, ZBTB7A, ZBTB7B, ZBTB7C, ZBTB8A, ZBTB8B, ZBTB9, ZFAT, ZFP1, ZFP14, ZFP2, ZFP28, ZFP3, ZFP30, ZFP36, ZFP36L1, ZFP36L2, ZFP37, ZFP42, ZFP57, ZFP62, ZFP64, ZFP69,
ZFP69B, ZFP82, ZFP90, ZFP91, ZFP92, ZFPM1, ZFPM2, ZFX, ZIC1, ZIC2, ZIC3, ZIC4, ZIC5, ZIK1, ZIM2, ZIM3, ZKSCAN1, ZKSCAN2, ZKSCAN3, ZKSCAN4, ZKSCAN5, ZKSCAN7, ZKSCAN8, ZNF10, ZNF100,
ZNF101, ZNF106, ZNF107, ZNF112, ZNF114, ZNF117, ZNF12, ZNF121, ZNF124, ZNF132, ZNF133, ZNF134, ZNF135, ZNF136, ZNF138, ZNF14, ZNF140, ZNF141, ZNF142, ZNF143, ZNF146, ZNF148, ZNF154, ZNF155, ZNF157,
ZNF16, ZNF160, ZNF165, ZNF169, ZNF17, ZNF174, ZNF175, ZNF177, ZNF18, ZNF180, ZNF181, ZNF182, ZNF184, ZNF189, ZNF19, ZNF195, ZNF197, ZNF2, ZNF20, ZNF200, ZNF202, ZNF205, ZNF208, ZNF211, ZNF212,
ZNF213, ZNF214, ZNF215, ZNF217, ZNF219, ZNF22, ZNF221, ZNF222, ZNF223, ZNF224, ZNF225, ZNF226, ZNF227, ZNF229, ZNF23, ZNF230, ZNF232, ZNF233, ZNF234, ZNF235, ZNF236, ZNF239, ZNF24, ZNF248, ZNF25,
ZNF250, ZNF251, ZNF253, ZNF254, ZNF256, ZNF257, ZNF26, ZNF260, ZNF263, ZNF264, ZNF266, ZNF267, ZNF268, ZNF273, ZNF274, ZNF275, ZNF276, ZNF28, ZNF280A, ZNF280B, ZNF280C, ZNF280D, ZNF281, ZNF282, ZNF283,
ZNF284, ZNF285, ZNF286B, ZNF287, ZNF292, ZNF296, ZNF3, ZNF30, ZNF300, ZNF302, ZNF304, ZNF311, ZNF316, ZNF317, ZNF319, ZNF32, ZNF320, ZNF321P, ZNF322, ZNF324, ZNF324B, ZNF329, ZNF331, ZNF333, ZNF334,
ZNF335, ZNF337, ZNF33A, ZNF33B, ZNF34, ZNF341, ZNF343, ZNF345, ZNF347, ZNF35, ZNF350, ZNF354A, ZNF354B, ZNF354C, ZNF358, ZNF362, ZNF366, ZNF367, ZNF37A, ZNF382, ZNF383, ZNF384, ZNF391, ZNF394, ZNF396,
ZNF397, ZNF398, ZNF404, ZNF407, ZNF408, ZNF41, ZNF410, ZNF414, ZNF415, ZNF416, ZNF417, ZNF418, ZNF419, ZNF420, ZNF423, ZNF425, ZNF426, ZNF429, ZNF43, ZNF430, ZNF431, ZNF432, ZNF433, ZNF436, ZNF438,
ZNF439, ZNF44, ZNF440, ZNF441, ZNF442, ZNF443, ZNF444, ZNF445, ZNF446, ZNF449, ZNF45, ZNF451, ZNF454, ZNF460, ZNF461, ZNF462, ZNF467, ZNF468, ZNF469, ZNF470, ZNF471, ZNF473, ZNF479, ZNF48, ZNF480,
ZNF483, ZNF484, ZNF485, ZNF486, ZNF487, ZNF488, ZNF490, ZNF491, ZNF492, ZNF493, ZNF496, ZNF497, ZNF500, ZNF501, ZNF502, ZNF506, ZNF507, ZNF510, ZNF512, ZNF512B, ZNF513, ZNF514, ZNF516, ZNF517, ZNF518A,
ZNF518B, ZNF519, ZNF521, ZNF524, ZNF525, ZNF526, ZNF527, ZNF528, ZNF529, ZNF530, ZNF532, ZNF534, ZNF536, ZNF540, ZNF541, ZNF543, ZNF544, ZNF546, ZNF547, ZNF548, ZNF549, ZNF550, ZNF551, ZNF552, ZNF554,
ZNF555, ZNF556, ZNF557, ZNF558, ZNF559, ZNF560, ZNF561, ZNF562, ZNF563, ZNF564, ZNF565, ZNF566, ZNF567, ZNF568, ZNF569, ZNF57, ZNF570, ZNF571, ZNF572, ZNF573, ZNF574, ZNF575, ZNF576, ZNF577, ZNF578,
ZNF579, ZNF580, ZNF581, ZNF582, ZNF583, ZNF584, ZNF585A, ZNF585B, ZNF586, ZNF587, ZNF587B, ZNF589, ZNF592, ZNF594, ZNF595, ZNF596, ZNF597, ZNF598, ZNF599, ZNF600, ZNF605, ZNF606, ZNF607, ZNF610, ZNF611,
ZNF613, ZNF614, ZNF615, ZNF616, ZNF618, ZNF619, ZNF620, ZNF621, ZNF623, ZNF624, ZNF625, ZNF626, ZNF627, ZNF628, ZNF629, ZNF630, ZNF639, ZNF641, ZNF644, ZNF646, ZNF648, ZNF649, ZNF652, ZNF653, ZNF654,
ZNF655, ZNF658, ZNF66, ZNF660, ZNF662, ZNF664, ZNF665, ZNF667, ZNF668, ZNF669, ZNF670, ZNF671, ZNF672, ZNF674, ZNF675, ZNF676, ZNF677, ZNF678, ZNF679, ZNF680, ZNF681, ZNF682, ZNF684, ZNF687, ZNF688,
ZNF689, ZNF69, ZNF691, ZNF692, ZNF695, ZNF696, ZNF697, ZNF699, ZNF7, ZNF70, ZNF700, ZNF701, ZNF705A, ZNF705B, ZNF705D, ZNF705G, ZNF707, ZNF708, ZNF71, ZNF710, ZNF711, ZNF713, ZNF714, ZNF716, ZNF717,
ZNF718, ZNF721, ZNF724, ZNF726, ZNF727, ZNF728, ZNF729, ZNF730, ZNF732, ZNF735, ZNF736, ZNF737, ZNF738, ZNF74, ZNF740, ZNF746, ZNF747, ZNF749, ZNF75A, ZNF75D, ZNF76, ZNF761, ZNF764, ZNF765, ZNF766,
ZNF768, ZNF77, ZNF770, ZNF771, ZNF772, ZNF773, ZNF774, ZNF775, ZNF776, ZNF777, ZNF778, ZNF780A, ZNF780B, ZNF781, ZNF782, ZNF783, ZNF784, ZNF785, ZNF786, ZNF787, ZNF788P, ZNF789, ZNF79, ZNF790, ZNF791,
ZNF792, ZNF793, ZNF799, ZNF8, ZNF80, ZNF800, ZNF805, ZNF808, ZNF81, ZNF812P, ZNF813, ZNF814, ZNF816, ZNF821, ZNF823, ZNF827, ZNF829, ZNF83, ZNF831, ZNF835, ZNF836, ZNF837, ZNF84, ZNF841, ZNF843,
ZNF844, ZNF845, ZNF846, ZNF85, ZNF850, ZNF852, ZNF853, ZNF860, ZNF862, ZNF865, ZNF875, ZNF878, ZNF879, ZNF880, ZNF891, ZNF90, ZNF91, ZNF92, ZNF93, ZNF98, ZNF99, ZP2, ZSCAN1, ZSCAN10, ZSCAN12,
ZSCAN16, ZSCAN18, ZSCAN2, ZSCAN20, ZSCAN21, ZSCAN22, ZSCAN23, ZSCAN25, ZSCAN26, ZSCAN29, ZSCAN30, ZSCAN31, ZSCAN32, ZSCAN4, ZSCAN5A, ZSCAN5B, ZSCAN5C, ZSCAN5DP, ZSCAN9, ZXDA, ZXDB, ZXDC
